Organism: Homo sapiens
Source: Enrichr library Elsevier Pathway Collection
Set type: genes taking part in a curated pathway
Resource: http://www.transgene.ru/disease-pathways/

Genes (22):
- BCL2 (BCL2 apoptosis regulator)
- CDK1 (cyclin dependent kinase 1)
- CREBBP (CREB binding lysine acetyltransferase)
- CTBP1 (C-terminal binding protein 1)
- EP300 (EP300 lysine acetyltransferase)
- ESR1 (estrogen receptor 1)
- FOS (Fos proto-oncogene, AP-1 transcription factor subunit)
- HDAC1 (histone deacetylase 1)
- IGF1 (insulin like growth factor 1)
- IL6 (interleukin 6)
- JUN (Jun proto-oncogene, AP-1 transcription factor subunit)
- MTA1 (metastasis associated 1)
- NCOA1 (nuclear receptor coactivator 1)
- NCOA2 (nuclear receptor coactivator 2)
- NOS3 (nitric oxide synthase 3)
- NRIP1 (nuclear receptor interacting protein 1)
- OXTR (oxytocin receptor)
- PELP1 (proline, glutamate and leucine rich protein 1)
- PHB2 (prohibitin 2)
- REL (REL proto-oncogene, NF-kB subunit)
- SP1 (Sp1 transcription factor)
- TGFA (transforming growth factor alpha)

Gene set: Estrogens/ESR1 Genomic Canonical Signaling
